Organism: Homo sapiens
Source: Enrichr library Rare Diseases AutoRIF Gene Lists
Set type: genes associated with a disease
Resource: https://amp.pharm.mssm.edu/geneshot/

Genes (60):
AFP, AGA, AGT, ALOX5, ARC, BAD, BCR, BORA, BRAF, C6, CAPN10, CAST, CCR3, CD1A, CD4, CD68, CFH, CFP, CTNS, CXCL13, CYP3A5, EGF, EGFR, F12, F2,
GNB3, GP5, HBA1, HLA-A, HLA-B, HLA-C, HLA-DQB1, HLA-DRB1, IDS, IL17C, IL36G, IL36RN, IL6, KRT13, KY, LAT, MSC, MTOR, NME1, NPS, OSCAR, PALM, PIP, POLE, PTPN22,
RARA, RET, RIDA, RIOX2, RPL22, SLC24A5, TAS2R38, TCF7L2, TLE5, TNF

Set: Geographic tongue
